# four-way junction helicase activity

Organism: Dictyostelium discoideum
Source: Gene Ontology annotations
Aspect: molecular function
Evidence codes: IBA biological aspect of ancestor

Unwinding a DNA helix of DNA containing four-way junctions, including Holliday junctions, driven by ATP hydrolysis.

Genes annotated directly: enables, IBA (4):
- blm (ATP-dependent DNA helicase RecQ family protein)
- DDB_G0272384 (ATP-dependent DNA helicase RecQ family protein)
- DDB_G0274841 (hypothetical protein)
- wrn (ATP-dependent DNA helicase RecQ family protein)

Identifier: GO:0009378
Synonyms: ATP-dependent four-way junction DNA helicase activity; ATP-dependent four-way junction helicase activity
Parent terms: is a DNA helicase activity
